# HP_PALMOPLANTAR_HYPERKERATOSIS

Organism: Homo sapiens
Source: MSigDB 2026.2.Hs, Human Phenotype Ontology

Palmoplantar hyperkeratosis. Abnormal thickening of the skin localized to the palm of the hand and the sole of the foot. [https://orcid.org/0000-0002-0736-9199]

Members (128):
WRAP53, KLHL24, KRT10, NHP2, JUP, SULT2B1, KRT16, KDSR, KRT5, MCOLN1, KRT6B, MMP1, DSC2, PIGL, CERS3, FERMT1, KRT6C, DSG1, MBTPS2, AP1B1, CTSC, CCDC91, KRT2, BRAF, TP63,
MT-TS1, NOP10, KRT17, GJB6, AAAS, ALOX12B, KRT74, LAMB3, SMARCAD1, SASH1, CTC1, AAGAB, VPS33B, ALOXE3, PEPD, KRT83, ENPP1, TRPV3, GJB2, TRAPPC11, MAP2K2, AQP5, TRPM4, ITGB4, COL17A1,
FIG4, CTLA4, CSTA, PARN, ASPRV1, GJB4, KRAS, KRT9, WNT10A, KRT1, KLK11, TUFT1, ATP2A2, LSS, PIK3CA, CYP4F22, NECTIN1, SLCO2A1, DSP, HPGD, KRT6A, PERP, GMPPA, TAT, CST6,
MTX2, FGFR2, SRD5A3, MAP2K1, ABCA12, COG6, TYMS, USB1, SAT1, PTEN, PNPLA1, SDR9C7, ACD, KANK2, NPM1, PDGFRB, POMP, CD28, GJA1, PKP1, LAMC2, TERT, SLURP1, COL7A1, DKC1,
RTEL1, LORICRIN, PLEC, KRT85, TERC, COL14A1, TNFRSF1B, CAST, RSPO1, PPP1R13L, SERPINB7, NIPAL4, CFTR, SNAP29, STS, PORCN, LAMA3, NLRP1, RHBDF2, LIPN, CARD14, KRT14, DST, GRHL2, LRP1,
GJB3, TGM1, TINF2

Exact source: HP:0000972
